Relations of Homo sapiens ABHD1 in curated interaction databases, through Pathway Commons

ABHD1 interacts with KASH5 (IntAct/BioGRID) [PMID 25416956].